# PROTRIPTYLINE

Organism: Homo sapiens
Source: Probes & Drugs

Targets (32):
- HRH1 (histamine receptor H1): biochemical pActivity 7.3
- KCNH2 (potassium voltage-gated channel subfamily H member 2): biochemical pActivity 6.0
- HTR2B (5-hydroxytryptamine receptor 2B): cellular pActivity 5.42
- ADRA2C (adrenoceptor alpha 2C): biochemical pActivity 4.96
- NFKB1 (nuclear factor kappa B subunit 1): biochemical pActivity 5.05
- HTR2A (5-hydroxytryptamine receptor 2A): cellular pActivity 5.75
- HTR2C (5-hydroxytryptamine receptor 2C): biochemical pActivity 5.46
- SULT2A1 (sulfotransferase family 2A member 1): biochemical pActivity 4.12
- DRD2 (dopamine receptor D2): biochemical pActivity 5.28
- LMNA (lamin A/C): biochemical pActivity 8.15
- ADRA2B (adrenoceptor alpha 2B): biochemical pActivity 5.19
- CYP2D6 (cytochrome P450 family 2 subfamily D member 6 (gene/pseudogene)): biochemical pActivity 5.1
- CACNA1B (calcium voltage-gated channel subunit alpha1 B): cellular pActivity 4.85
- HSD17B10 (hydroxysteroid 17-beta dehydrogenase 10): biochemical pActivity 4.7
- CHRM1 (cholinergic receptor muscarinic 1): biochemical pActivity 6.24
- KMT2A (lysine methyltransferase 2A): biochemical pActivity 4.55
- SLC6A2 (solute carrier family 6 member 2): inhibitor; biochemical pActivity 8.77; cellular pActivity 8.68
- CHRM2 (cholinergic receptor muscarinic 2): biochemical pActivity 6.18; cellular pActivity 5.75
- ADRA1A (adrenoceptor alpha 1A): biochemical pActivity 6.34
- NFO: biochemical pActivity 4.9
- MEN1 (menin 1): biochemical pActivity 4.55
- TP53 (tumor protein p53): biochemical pActivity 5.0
- SLC6A3 (solute carrier family 6 member 3): biochemical pActivity 4.75
- SULT1A1 (sulfotransferase family 1A member 1): biochemical pActivity 4.26
- CHRM3 (cholinergic receptor muscarinic 3): biochemical pActivity 6.62
- DRD3 (dopamine receptor D3): biochemical pActivity 6.07
- CYP3A4 (cytochrome P450 family 3 subfamily A member 4): biochemical pActivity 5.15
- PMP22 (peripheral myelin protein 22): biochemical pActivity 4.52
- THPO (thrombopoietin): biochemical pActivity 5.0
- SLC6A4 (solute carrier family 6 member 4): inhibitor; biochemical pActivity 7.71; drug target
- OPRK1 (opioid receptor kappa 1): biochemical pActivity 5.67
- KDM4E (lysine demethylase 4E): biochemical pActivity 4.65
